Organism: Danio rerio
Source: Gene Ontology annotations
Aspect: molecular function
Evidence codes: IEA electronic annotation

Genes annotated directly (1):
- khk: enables, IEA

GO term: ketohexokinase activity
Catalysis of the reaction: ATP + D-fructose = ADP + D-fructose 1-phosphate.
Identifier: GO:0004454
Parent terms: is a phosphotransferase activity, alcohol group as acceptor; is a carbohydrate kinase activity
